Disease: neuronal ceroid lipofuscinosis 8 northern epilepsy variant
Species: Rattus norvegicus
Database: Alliance of Genome Resources disease annotations
Description: A neuronal ceroid lipofuscinosis that is characterized by onset at 5 to 10 years of age of epilepsy followed by progressive mental retardation and a mixed combination of 'granular,' 'curvilinear,' and 'fingerprint' profile lipopigment patterns and has material basis in a Finnish founder mutation in the CLN8 gene on chromosome 8p23.
Identifier: DOID:0110724
Synonyms: EPMR; Northern epilepsy; Northern epilepsy syndrome; Northern epilepsy variant; northern epilepsy variant, neuronal ceroid lipofuscinosis, Northern epilepsy variant; progressive epilepsy-intellectual disability syndrome, Finnish type
Parent terms: is a autosomal recessive disease; is a neuronal ceroid lipofuscinosis
Evidence codes: IEA electronic annotation

Associated genes (1):
- Cln8 (CLN8, transmembrane ER and ERGIC protein): implicated via orthology, IEA based on CLN8 (Hsa)
